# cellular response to mycophenolic acid

Organism: Rattus norvegicus
Source: Gene Ontology annotations
Aspect: biological process
Evidence codes: IDA direct assay

Any process that results in a change in state or activity of a cell (in terms of movement, secretion, enzyme production, gene expression, etc.) as a result of a mycophenolic acid stimulus.

Genes annotated directly (2):
- Egr1 (early growth response 1): involved in, IDA PMID:18723570
- Pdgfb (platelet derived growth factor subunit B): involved in, IDA PMID:18723570

Identifier: GO:0071506
Synonyms: cellular response to mycophenolate
Parent terms: is a response to mycophenolic acid; is a cellular response to oxygen-containing compound
